Organism: Homo sapiens
Source: ChEA3 tissue library, osteoblast
Content: genes co-expressed with the factor in samples of this tissue

Co-expressed genes (300):
FCER1A, AC144838.2, OR4K3, OR5D3, RP11-261B23.2, RP11-361M10.4, TRIM53BP, TLX3, IGLV11-55, RYR1, MPPED1, CECR2, GAGE2E, DMP1, OTX2, AMBN, IGLL1, KCNC1, FRMPD1, TRIM58, MAGEA2, CNGA2, IGKV4-1, RP11-167P22.5, RP11-234B24.5,
RP11-98L5.4, SLC25A1P3, GAGE2A, KLHL40, ACTN2, GATA4, PDX1, SPAG6, UNC45B, DUX4L13, GH2, IGHVII-65-1, SLC6A16, KLK6, SLITRK5, ABCC8, MROH4P, RP11-96L14.8, GOT1L1, OR10G3, LMOD2, PLAC8, SORL1, BMP7, SLC32A1,
UGT2B4, TIE1, NPBWR1, ST8SIA5, SAGE1, RBFOX1, ANTXRLP1, GPR50, NRAP, KCNK5, MYO18B, CCDC150, MYO3A, MAGEC1, NOS2, KCNQ2, WNK2, MTCYBP15, UGT8, DUSP13B, RNF157, TUBBP5, TNFRSF13C, FXYD6-FXYD2, NOP56P2,
SFTA3, PRF1, BARHL2, HMX1, CHRNA4, MYBPC1, SLC35F1, DPYSL5, SPEM1, DHRS2, HAPLN2, SEMA6B, PRAME, ADD2, PDCD1, ADGRA1, ADGRG5, LHX1, MAGEA1, ANKRD18A, LHX6, SMYD1, MYH7, OVOS2P, SCN5A,
FREM2, ERBB3, JPH1, HOXB7, CACNA1S, BPIFA1, CCL14, AC006022.4, AF238380.8, FAM166AP1, FGF4, FIGLA, IL6RP1, MS4A13, OR7E83P, RP11-230C9.1, RP5-1100H13.3, RP5-831C21.1, SPIC, TRIM49D1, YY1P1, XAGE1A, CHRNB1, CHRND, PIF1,
RP11-320N7.1, AVPR2, MYMK, TNNT2, RP11-296L22.7, MYH14, TNNI1, TBC1D3P7, GATM, CRHR1, GABRA3, BSN, NPY5R, MYOG, TRIM72, CAPN6, C6orf15, IGLL5, MAGEB1, LBX1, PAX7, SLC29A4, GPR179, XIRP2, RASGRF1,
PGCKA1, ARL14EPL, OR10R3P, NUCLEOLIN, WSCD1, ELMOD1, TPH1, ARPP21, ESRRB, UTS2R, NKX2-1, CT45A5, RP11-360O19.1, EXOC3L4, MYF5, GATA5, CDH15, FLT4, GALNT13, MPO, CD34, RP1-302G2.5, PPP2R2B, VGLL2, TAC3,
HOXB5, MEPE, SFRP5, LIN28B, CDX2, EN2, FGFR4, MYOD1, TACR3, WT1, IRS4, CIR1P2, KCNH2, MYL2, AC006548.26, AC073464.11, AP000362.1, CASP1P1, CH17-60O17.1, CH17-60O17.4, CTD-2272G21.1, CTD-2526L21.2, CTD-2587H24.4, CTD-2651B20.2, DUX4L10,
DUX4L11, DUX4L14, DUX4L15, ENSAP3, FAM8A3P, FGFR1OP2P1, GAGE12C, GAGE12D, GKN3P, HBZ, HMGB1P29, IGHV3-79, IGLV3-29, IGLV7-46, KRTAP8-2P, LA16C-349E11.1, MGAT2P1, MRPL50P1, MTCO2P4, MYCLP2, NCOR1P3, OR8S21P, PPP1R2P5, RP11-1149M3.2, RP11-130N24.2,
RP11-16F15.4, RP11-179A10.3, RP11-197B12.1, RP11-294C11.11, RP11-300I6.5, RP11-366M4.14, RP11-408E5.4, RP11-432M8.19, RP11-544M22.3, RP11-636N17.1, RP11-983G14.2, RP4-607J2.1, RPL7P3, RPP40P2, SSR1P2, TRBV12-2, TRIM43CP, UGT1A5, UNCX, USP17L12, USP17L21, VDAC1P12, VN1R91P, CYP4F32P, IGHV3-42,
MAGEB2, PPP1R26P3, RP1-66C13.4, RP11-294C11.3, TRIM51BP, SHD, RP6-24A23.6, ELAVL2, BEND4, OR2W3, RAPSN, POU4F1, F13A1, HOXB6, SBK2, GGA2, CH17-248H7.3, NCAPGP2, ALPK3, ACTC1, L1CAM, MYL1, CCL24, BECN2, UTF1,
WNT3A, DBF4B, CAMKV, PRRT4, CHRNA1, MSTN, MNX1, ASB5, KCNN3, PAGE2, HOXB8, MSH5, RP11-723C11.2, PPP1R1A, SMC1A, RAB3C, MAGEB6, DCAF8L1, REXO1L12P, HOXB3, SSTR3, BCAN, MYL11, SOX8, CNTN1

Transcription factor: FEV (FEV transcription factor, ETS family member)
